# heart jogging (GO:0003146)

Organism: Danio rerio
Source: FishEnrichr library GO Biological Process GeneRIF Predicted zscore
Set type: genes predicted for the term from their co-expression with genes already linked to it

Genes (68):
aicda, asb11, asic1a, bmp7a, cers2b, cert1a, ctnnb1, cxcr2, cyp11a1.1, cyp19a1a, cyp21a2, cyp2aa9, dhx33, dnaaf11, elovl5, elovl7b, eps15l1a, fgf23, foxh1, ftr82, gcgrb, gja5b, gle1, greb1, hcrt,
hoxb1a, hs2st1a, hsp70.3, hsp90aa1.2, ifng1r, igf2bp1, irx3b, kcnj13, kif7, klf17, lama1, LOC100149700, ly86, mboat4, med10, mespba, mmachc, msi2b, mul2, ncoa2, ndr2, npas4l, nr5a1a, pax3b, pgr,
pnrc2, pou5f3, prickle1a, pth1b, pth4, reep6, sim1a, slit2, snai1b, sox17, spon1b, tbx16, tbx16l, tll1, tmem41b, wnt3a, zic2a, znfl1
